BRD4 (bromodomain containing 4) (part 12 of 18)
Homo sapiens, GTRD 20.06

Method: at least one ChIP-seq meta-cluster of the factor in the promoter, -1000 to +100 bp from the transcription start site

Bound genes, continued:
ENSG00000275130, TGFBR3L, AC105105.1, RPS8P7, FAM86EP, ZFX-AS1, CARMIL2, IFT43, RNU6-1300P, DIS3, IGKV2D-29, AC008764.6, TNFRSF13C, PKD1, RAB5A, ENSG00000277764, WDR24, CAPSL, BPTF, ENSG00000211513, ENSG00000268790, ENSG00000251435, DYNLL1, IGFBP1, PRSS33,
AL691403.2, SPINT2, CCR3, DNAJA2, ENSG00000256943, AL031705.1, AC013448.1, ARL14EP-DT, AC026464.2, HEATR3, ENSG00000236341, CIDECP1, ITGA3, SEPTIN7-DT, LTBR, RNA5SP363, OTOG, ATXN7L3P1, ENSG00000260012, ENSG00000254801, RN7SL3, AC009283.1, L3MBTL3, ASNSD1, LOC105377329,
ENSG00000280137, AC124067.4, RPS12P29, ATG5, THSD7A, ENSG00000280400, RPL23AP27, EIF2S2, AL445647.1, RPS29P28, CCDC159, SNORD115-18, AC051619.4, HTRA4, SLC43A1, CRTAP, CENPO, PPIAP46, AL592161.1, ENSG00000236278, ENSG00000259558, ENSG00000114374, COL21A1, AL445288.1, ENSG00000125514,
RDH10-AS1, RNU6-919P, STIM1, AC008250.1, AC017048.2, ENSG00000235416, KCNK15, RN7SL728P, TMEM107, AC007952.4, ZFR, ENSG00000236569, ENSG00000248127, LOC124900270, LINC01310, RPL15P16, EXOC3L2, RAE1, STX5, DLG4, PALM2, POU2F2, TRDJ4, LSP1P4, DEXI,
ENSG00000272273, AC015849.3, LINC01144, ENSG00000279257, TMEM266, SLC41A1, RAB31, HID1-AS1, ENSG00000224082, NIFKP2, ENSG00000249012, MIR4715, AC004771.3, TBC1D16, ENSG00000228437, AC127024.2, TRIM35, RNU5B-4P, ENSG00000250600, TOMM20L, ENSG00000259863, FOXJ3, CALML6, IGLV3-21, RNY1P1,
ODAD1, ENSG00000223745, RPL29, LOC100533997, KIF21B, ENSG00000261458, CXADR, ZNF300P1, KLRC3, ERICH3-AS1, MIR548M, SPTSSB, NSUN7, TRDD1, STIMATE-MUSTN1, ZBTB1, AC104129.1, AC135050.6, MTM1, ZNF460-AS1, FEN1, ENSG00000200091, ENSG00000234494, EEF1A1P21, POLD3,
MGAT4B, AC012363.1, SNORD115-46, AC012370.1, E2F3, JCADP1, RNF215, SLC25A26, RN7SL862P, ZNF592, PRELID1P7, HARS1, ZBED3, WDR33, F2RL2, ENSG00000248571, ENSG00000243568, ENSG00000186940, CIITA, POP5, MIR548G, RN7SL734P, TREML4, NHSL2, AHI1,
ENSG00000214581, CD164, SPATA8, INGX, ZNF174, ENSG00000267662, AC114321.1, LTB4R, LRCH4, SNORD45C, AL157359.1, AC007529.2, ENSG00000254708, AFF3, ALDH4A1, LOC124902923, ENSG00000270440, ADGRB1, ENSG00000073905, UBE2E2-DT, LAMP5-AS1, EIF4E1B, CCDC74B, AHCY, AC026803.2,
ENSG00000261886, ADAM7, PPFIA4, GSDMC, MKRN1, SPINT1, HLA-A, PSMG3-AS1, LGALS4, ENSG00000237249, ENSG00000258592, COX6A1P7, ENSG00000235363, CMAHP, XRCC6P3, ENSG00000275515, KIAA0040, ENSG00000236474, ENSG00000237350, AC112187.3, ENSG00000259279, AC009065.6, AIMP1, ENSG00000234445, MIR8088,
MOG, AL390835.1, NTN4, MIR4801, LGALS9C, ENSG00000232352, TGM2, ABHD18, KCTD17, GAS2, LOC107985213, RGS9BP, CHML, LEAP2, C19orf73, TRAJ6, ENSG00000272455, BAIAP3, MIR1911, RCN1, ENSG00000259285, RGL3, ANKRD54, ENSG00000262974, MIR449B,
TES, LOC101928446, AL031768.1, ENSG00000227509, CST9LP2, AC104393.1, FANK1-AS1, SNORD116-5, PDGFA-DT, LINC02111, CD44-DT, ENSG00000211682, ENSG00000269009, MIR4448, ENSG00000261702, ENSG00000258657, OPRK1, CDC42SE2, FER1L6-AS1, DIPK1A, NSG2, LOC100287498, LINC01300, EMID1, RNF126P1,
AFG2B, LRRC8C, SAMD11, DUX4L37, ZNF146, HSBP1L1, C15orf62, ENSG00000248977, TRBV7-2, RIN2, MPEG1, AC233976.1, GFPT2, ENSG00000237956, ENSG00000268412, ENSG00000252192, FBXO6, EXOC5, ZNF793, NT5C3B, AC022973.5, ULK1, CRYBA1, LOC105369885, C2CD2L,
STEAP4, SYCP1, PTPN9, ZFAT, ENSG00000277708, KCNE4, LINC02596, AC008735.1, SLC39A1, NAA15, DHTKD1, RN7SKP167, TOP1MT, GNAT1, IGLV7-46, CCT6P2, SLC12A3, ENSG00000251276, SHISA4, ENSG00000212163, RADIL, ACSM1, KEL, PACRG-AS3, ATP1A4,
C1QTNF4, TYK2, ZC3H18, AC105020.5, ENSG00000244245, AC073530.1, RASIP1, FAM184A, ZNF230, AC107905.1, HEY2-AS1, APOL3, NUDT12, RNU4-29P, ADGRL3, NAP1L1, LINC00457, TNFRSF18, SCUBE1-AS2, PSME1, AC108448.1, KRT224P, EVL, KLF11, ENSG00000267618,
ENSG00000232979, PPIG, GUF1, NDUFA5P7, AC104237.3, SUPT5H, MTFR1, ENSG00000235366, LINC02752, ENSG00000213262, HPS5, LINC01089, TRIM62, IL26, MYCBP2-AS2, SLC37A2, ENSG00000226024, ENSG00000228814, ATP8A2, LGALSL, PART1, SNX20, RNF186-AS1, NFIA, SPARC,
PSMD10, IQCJ-SCHIP1, MTCO2P23, ENSG00000237888, ENSG00000250979, AMTN, CTB-30L5.1, RN7SL135P, TRAJ49, TPST1, ENSG00000262728, BCL2A1, FRMD5, ZBP1, PRCP, AC079949.2, MIR222, ENSG00000278791, RPL31P56, CHD1, AL138731.1, AP003086.1, DENND5A, CDK2AP1, LILRB4,
IL7R, ENSG00000242136, ENSG00000181741, ZNF354B, TRAV14DV4, CITED2, TRPC6P10, MAPK7, RNU6-416P, PDGFRA, CCDC183, UBE2T, ENSG00000266356, RPL28, EXTL3, SCAND3P1, RPL34P5, PARD6G-AS1, KLHL5, ENSG00000257390, ENSG00000256073, IGHV8-51-1, AC003986.1, RPS28P8, LLGL2,
ENSG00000259608, ENSG00000262561, PIGK, CPAP, FERMT2, METTL22, ENSG00000267144, TIGD4, LOC105379100, LOC101929494, PNPLA2, MMP26, CDH4-AS2, PLIN1, ENSG00000226443, RASSF5, LOC100421842, AC018552.3, LINC02366, RNU6-758P, ENSG00000256664, RASGEF1C, CELSR1, SACM1L, CST5,
ENSG00000279929, ENSG00000283356, ENSG00000243225, ENSG00000262818, CCDC194, SLC7A2-IT1, SH2D4B, AC007389.5, AC000035.1, GPR12, MIR4462, MAP3K5, DNER, NT5DC1P2, ENSG00000271576, ENSG00000280571, MIR575, MTCO2P34, NKX3-1, TRPM1, AL390195.2, AL133279.3, NCKAP1L, PTPRR, ENSG00000276929,
GTF2IRD2, GSS, DNAI1, ENSG00000227887, SCGB1D2, LINC02925, ENSG00000229447, ENSG00000217805, CFTR-AS2, ENSG00000283208, MIR4257, ENSG00000237121, ENSG00000258215, LOC105375851, OR10G7, APOO, LOC124902477, PGDP1, ENSG00000261472, AC012615.5, CD59, MIR1258, AKT2, UBQLN2, AC093523.1,
ENSG00000276975, PELP1-DT, HAP1, ENSG00000258748, AC132938.2, NUP93, ENSG00000225925, IGHV1-67, AC011491.2, RNU7-18P, PCSK2, FOXJ1, HCLS1, ENSG00000250938, ENSG00000216663, AKAP17A, ZNF215, ENSG00000271698, FUT5, DUBR, AP001267.4, KRT85, KIF20B, JOSD1, ZC3H6,
SPATA1, IGLV3-17, XPO1, FLJ46284, TBXAS1, ENSG00000276100, MIR3928, TPSP2, TRAPPC10, ENSG00000231516, RN7SKP130, RPL27P3, SAPCD2P2, ZNF699, ENSG00000235655, HS3ST3A1, NSUN6, AC096772.1, ENSG00000227243, ELMOD3, LINC00317, UNC13B, BATF, KTN1-AS1, RNVU1-27,
HIST2H2AA3, AC020928.2, OR2AE1, UPK1A, ENSG00000229539, LOC107985876, RNU6-1234P, ENSG00000224632, LMBR1L, OCIAD1-AS1, SLX9, TTC39C, RNU6-999P, JMY, ENSG00000255093, ENSG00000227436, STX8, ENSG00000275414, RNA5SP324, INPP5A, ENSG00000229436, HSPA1B, LOC101927344, CHEK1, SLC39A7,
ENSG00000258316, ENSG00000239500, OR51F2, FETUB, MAP2K1, ENSG00000280446, LOC124909376, RBP4, ERN2, AC092130.1, ENSG00000257635, POMT2, PGM5P3-AS1, GFRA1, RN7SL475P, KBTBD6-DT, PRSS36, PRDM7, CLN3, LINC01116, TRPC7-AS1, A2MP1, GRID1-AS2, ENSG00000214283, ENSG00000278945,
ALDH1A2, RAB6C, ENSG00000237897, SDSL, ENSG00000269473, NACA4P, ENSG00000259301, SLC38A11, BARD1, SNORA62, KIRREL2, LOC124901165, DDX53, MAP2K4, S1PR1, UBE3D, ENSG00000272274, MIR3619, MT1B, ZPLD1, TMED6, LINC00670, CEP78, LMBRD2, CHTF18,
DYNC1I2, CBX7, ENSG00000254789, ENSG00000240231, EIF3D, RPL23AP66, AC087855.1, UBE2CP2, BAG6, LINC00910, VAX2, SNURF, TACR2, CKMT2, RNU6-153P, KRTAP3-3, MBNL1, RNASEL, RNU7-127P, ENSG00000282381, BMAL2, DELE1, AC002553.1, DERL3, TRBC1,
ENSG00000280338, TXLNG, RPS13, RIPK3, ADAM24P, CDRT4, PAK4, RNA5SP284, ENSG00000238008, ENSG00000258175, SMARCD2, CCDC13, ANAPC11, PNPLA1, MAGI1-IT1, OR2V2, SNX5P1, MAPT-IT1, ENSG00000269776, ENSG00000260342, AL157786.1, LINC02961, AL354919.1, ENSG00000267676, IL2RA,
HOXB-AS4, AC084262.1, ENSG00000236437, C12orf60, C1R, LRRC8E, FEZF1-AS1, ENSG00000266304, OSER1, PLXNB1, MIR376A2, RBBP8P1, ENSG00000236957, TFPI2, PTGES2-DT, ASTILCS, RNU6-1290P, ZNF516, RBL2, CCAR2, HM13-AS1, ENSG00000269749, PNISR, SCTR, RPS3AP7,
RN7SL105P, ANKRD63, CCDC73, AL121894.2, INTS13, OGT, ENSG00000236258, LINC02412, RPL7AP29, ENSG00000261588, SEMA5B, AC073476.4, DIMT1, MIR4633, FLII, AC106858.1, OTUD5, MIR4471, MYOZ2, RNU6-767P, KCNN1, COMMD3-BMI1, MYO7A, TLX2, ZNF503-AS2,
RNU6-1315P, C6orf141, PSTK, MARK4, KCNA1, ENSG00000226410, LINC02950, AC025283.2, DNAJB8-AS1, LINC03140, DTNB, ENSG00000177803, ENSG00000267480, ANKDD1B, NFE2, AC022679.2, ENSG00000279878, LOC124903255, AC109322.1, COPE, KLF2-DT, HEPHL1, MIR6726, AP001626.1, ENSG00000279845,
ENSG00000242911, RPS15AP5, MIR338, AL691515.1, AL049594.1, RNU2-70P, LNX1, ATAD5, ENSG00000269069, EPN1, PRSS12, GOLM1, LOC105377603, AC139493.2, RGS7, RAP2A, MIR6730, AC004014.1, SMIM2-AS1, H4C8, ENSG00000242770, RNF181, MIR661, CMTM3, ENSG00000272662,
ZNF597, ENSG00000271784, ENSG00000254140, VENTX, DNAJB12, DUSP5, SYT10, ARPIN-AP3S2, ENSG00000268823, MTO1, RNF214, ACE3P, SENP1, ENSG00000256646, CCDC85A, AL592430.2, RPL7AP69, GPRIN1, ENSG00000182351, LINC00540, ENSG00000279414, LRRC70, ENSG00000213237, CLMN, CAPN1-AS1,
SNORA5B, MYT1L-AS1, AC023906.3, RN7SKP225, IRGC, ARHGAP44-AS1, ENSG00000239899, ENSG00000227015, SPECC1-DT, ENSG00000280449, ENSG00000111850, LOC107987282, LOC124904137, SMS, ABTB1, ENSG00000273167, AC007283.1, ZCWPW2, AL138885.2, ABCF3, CENPU, TMEM192, ENSG00000260318, GS1-24F4.2, ENSG00000205105,
PARP4P3, MIR1-1, NCR1, EMC10, CTNND2, NPM1P39, GLG1, AAR2, CTU1, ENSG00000255422, LINC02345, PFKP, LINC02593, SELENOO, ENSG00000268839, SERTAD1, NSL1, MON2, EFR3B, AP003068.1, PREP, PTMS, ZNF414, NOP2, PPP1R16B,
HSPA5P1, ENSG00000267693, CEP350, ENSG00000240435, SOCS5, ENSG00000279850, ENSG00000269998, FOXH1, ENSG00000279923, CATSPERE, ENSG00000280162, ENSG00000280159, RNU2-14P, LOC124900421, AL109659.1, NEURL3, RRAGAP1, ENSG00000203363, AC009509.2, RNA5SP320, GCKR, H2AZ2-DT, CHSY1, RNU6-42P, ENSG00000269516,
ENSG00000249934, ENSG00000213601, DPP8, CCDC190, ZNF57, MIR365A, HISLA, HSPA13, AC009950.1, AC024028.1, FAM9B, ENSG00000255159, UXT-AS1, FAM76AP1, RPS3AP28, AL133215.3, SMIM13, DLG3-AS1, HLA-F-AS1, TRPS1-AS1, ENSG00000259450, LINC01162, DOCK1, ZNF295-AS1, RPS3AP40,
CHRNG, CCND2-AS1, LINC01770, TDRD3, PRKAB1-AS1, SLC12A8, APBB2, ASIP, AL356108.1, TRPC5OS, KLHL3, DCAF1, RN7SL117P, SLC46A2, AP000942.2, RNF185, CTNNAL1, RPS6P25, GGN, ENOX1, CREG1, RN7SL4P, ACSM2B, ENSG00000255535, ENSG00000272086,
AKAP1-DT, NEPRO-AS1, ENSG00000277968, DNAJA4-DT, CNPY4, AC008415.1, LOC100420864, RETSAT, ENSG00000217801, ENSG00000250564, STK32B, RIN1, SEPTIN3, AC008991.1, EEF1A1P45, SLC33A2, FAM149B1, ENPP7P8, EIF1P4, LINC00327, OAS1, SEC22A, AC123912.1, AC003991.1, RNU6-246P,
RNU6-468P, LINC02530, LOC124900198, AC087399.1, ARHGAP26, ASS1P3, LINC02843, DNASE1L1, RN7SKP236, HEG1, ENSG00000225978, RBM6, AC012451.1, ENSG00000239602, LINC01745, LINC01783, RPL36P8, OR2B11, AL161908.2, ZNF584, DIS3L2P1, ENSG00000203497, HNRNPCP8, MAP7, SEPTIN7P7,
ENSG00000254943, TRAF3IP2, AL157414.1, ENSG00000226032, ITPR1, ENSG00000256843, MYH3, ENSG00000212978, IRAK3, LOC102723838, ENSG00000232768, MATCAP1, NDUFB2-AS1, AC103691.2, ENSG00000226790, AL031281.2, ENSG00000271150, AP1AR, TMEM69, AC005225.2, SLC9A9, ID2-AS1, OR7E94P, ENSG00000105793, ENSG00000228611,
ANXA2R, ENSG00000271173, H2BC26, LINC02217, RNU6-971P, MIR329-2, KCNK7, AC022467.1, NANOS3, RBM7, KRT8P46, LOC100419447, ESS2, TRPA1, PWAR5, PLXDC2, RPL34-DT, ENSG00000261617, AC006213.2, ENSG00000277752, MAML1, RNPC3, PEAR1, RNU1-67P, ENSG00000270666,
HSPB6, MIR139, ENSG00000259434, ENSG00000276945, ENSG00000223605, ENSG00000274259, AC114954.1, SH3BGRL, ENSG00000204060, FOLR1-AS1, ZNF286B, ENSG00000215483, GAB1, GLIS1, GBP6, PLCB4, ARPC1AP1, OR1X1P, NOX1, RNU6-1204P, AC093206.1, AC104521.1, SAP30-DT, LOC105375743, RNU6-210P,
LINC01818, AP001172.1, RNA5SP110, RNU6-1021P, RN7SKP141, SLC30A5, ENSG00000233836, ENSG00000278957, AC078842.1, RNA5SP131, AL356580.1, GPM6B, DNAJB6P8, AC005789.1, AC010336.1, LOC101927141, ENSG00000224361, RN7SL297P, MIR6804, HIST2H3PS2, RAD23A, SPIN3, ENSG00000230706, DLGAP2-AS1, LINC02955,
CAPN14, TMUB2, CA10, ZFP14, ENSG00000232663, CYSRT1, GDAP2, NEU3, IGHG1, RPS15AP14, H3P11, LOC124900540, RNU2-30P, LINC02439, ADARB2, ENSG00000273894, JMJD1C, ENSG00000226160, ENSG00000267533, NUDT1, CD82-AS1, ENSG00000233008, RPS20P30, ENSG00000277795, SNORA11F,
CRACR2B, RN7SKP122, OTP, MIR4508, HMGB1P44, MIR4737, IFNAR1, PON3, PCDH18, RNU6-231P, ENSG00000180150, NAT1, AC027373.1, FAM20B, SYNE1-AS1, MIR6511A2, TRAFD1, NOTCH2, AC008870.3, LARGE-AS1, ENSG00000230140, AC021224.1, AC013549.3, Z93403.1, TRBV5-7,
AC087477.4, AC009511.1, ZNF560, ENSG00000267446, IQGAP3, MOCS1, COL4A1, ITGA4, RBM10, LOC124906348, AL512288.1, RN7SL255P, LINC01250, RNU6-1031P, RNU6-689P, PCDH9-AS2, ENSG00000223984, HOPX, CNGA4, ZFP30, AL683887.1, SDHAF4, GBA2, JAM2, MTMR12,
LINC01451, ENSG00000242097, ENSG00000174912, RTF2, MICF, ENSG00000254979, CPA4, ENSG00000269014, LINC00489, ENSG00000256030, ENTREP3, SNORD27, ENSG00000235501, SYCE1L, AC009133.2, RNA5SP108, ENSG00000231547, TRAPPC2L, AL445584.2, CLMAT3, KIF16B, SBF2, LOC124904769, CTSO, ENSG00000251648,
ANAPC1, LINC02982, ZNF451, RSPH1, EXOC2, SLAMF7, LOC100422640, MAP4K5, CD109, LINC00612, LOC101927845, VILL, MIR6781, MTCO3P11, ENSG00000271269, XTBD1, ENSG00000279063, SYTL1, MIR802, LGR4, ENSG00000229249, POLB, FBXO9, NCK1-DT, RPL7AP26,
ENSG00000279036, CCT8, OR10AH1P, ZDBF2, MGARP, ENSG00000267986, AKT1S1, ANKRD27, RNU2-42P, AC016252.1, ENSG00000238001, SNORA51, PLA2G10JP, ENSG00000249051, LOC124900208, MRPL21, ENSG00000233737, H2BP5, CCND1, NRBP1, AC012676.3, ENSG00000270506, ENSG00000239670, NKX1-2, AC068196.1,
NCKAP5-AS2, AC005253.1, SNORA63B, SYF2, GPC1, AC005041.3, AC084036.1, ENSG00000213526, SLC12A4, AC010201.2, FBXW5, CEACAM1, C7orf78, MIR5089, RPL21P127, LOC105378305, AC008592.2, DHCR7, RCC2, LOC105370654, LRPAP1, WFDC6, NRXN1, NADK2, FGF12-AS2,
RANGRF, LINC00564, DYNLT1, ZNF611, CAMLG, MRPL10, SLC1A7, BRSK2, ENSG00000226340, RNU6-159P, CDK8P1, PSMC3, AC010542.4, RNU6-146P, THAP1, SEPTIN2, AC079070.1, MMEL1, ENSG00000270352, CREB1, AP005121.2, ENSG00000250202, ENSG00000273155, RMRP, DMP1-AS1,
AMN1-AS1, EPM2A, ENSG00000270808, RFPL4B, MIR181B2, MIR593, LOC124904813, GBP5, ENSG00000235816, PRRT3-AS1, BCRP9, AL442638.1, ENSG00000270620, AL590133.1, ENSG00000255909, RPL26P11, PARD6A, ENSG00000255664, MIR373, CEP85, MIR6509, EN2-DT, ENSG00000270084, PLEKHG4B, LOC124900219,
LOC124902827, PAPSS2, ENSG00000271681, LINC00358, SNORA21, ENSG00000266561, NLRC3, AC025576.2, GSTM2, ENSG00000262099, UBAP2L, HOXB5, SAMD4B, RPL35AP14, ENSG00000279724, ENSG00000272446, EPGN, AC106739.1, ELAPOR2, MIR4799, MGAT4A, SPEF2, AC079148.1, CTAGE1, ESPNL,
ENSG00000267714, AC010624.2, MYADML2, KMT2B, AC106732.1, ENSG00000236792, ENSG00000279886, TOR1B, RNA5SP132, H3P19, ENSG00000278922, AL137802.2, ENSG00000233797, FUT8, PURPL, KRT84, MIR4999, RSPO3, AC079385.2, TGFA, HOXA7, AL161638.1, AC010163.1, CDC20B, RNU1-44P,
LPCAT2BP, AC135457.1, AC023302.1, ENSG00000235333, CALD1, FZD7, TMEM140, AC025278.1, ENSG00000236658, ENSG00000239332, OR8G3, ENSG00000270313, PROCA1, PPIAP37, LNP1, IGHG3, AC104135.1, AC015813.1, PHF19, DIPK2B, NELFA, RPL18A, LINC01093, ENSG00000250727, AGPS,
ENSG00000233487, CLGN, YEATS2, ENSG00000260669, CU104787.1, ENSG00000261424, VWA2, ENSG00000244653, ALOX15, ENSG00000248050, ENSG00000280403, AP005264.4, GLS, ADGRL4, CD300LB, LOC100131557, RORA-AS2, ENSG00000243514, EXO5, RNA5SP442, MIR3130-1, SIAH1, ENSG00000277602, ENSG00000215179, RN7SKP179,
CTU2, MYADM, FAM186B, LOC105376174, FAR2-AS1, MFSD2B, AC090692.1, SNORA67, TMEM135, LCK, ENSG00000280344, SLTM, PPP4R1, CCZ1, A1BG-AS1, ENSG00000260281, ENSG00000234772, LOC101928924, FAM76B, PROB1, LRP3, FMN2, MKRN4P, AC008738.6, TCERG1P2,
PTCSC3, FOXF2-DT, ENSG00000253133, CRIM1, AC010335.1, ABCA12, RXYLT1-AS1, ENSG00000250678, MCM10, ATAD1, OR10AD1, ALDH18A1, ENSG00000226519, AC073429.1, ENSG00000214727, ENSG00000278912, TFAP4, AP003351.1, HMGB3P25, MIR1252, ENSG00000283197, CAMK2G, MT-TL2, NLRP14, TOMM40,
ANTKMT, ENSG00000259775, NEFM, RNU11-3P, RNU4-75P, SPPL3, KIF7, AC099676.1, MT-TY, ENSG00000275163, ENSG00000254213, C2CD5, CNNM1, RTN4RL1-AS1, RNA5SP34, ENSG00000250667, ENSG00000254537, AC009097.2, HSPB1, GJB2, LINC02688, ENSG00000279982, COMMD9, EID2B, LINC03007,
AC073288.1, PROM1, FABP5P5, VN1R106P, EIF3M, ENSG00000219681, SNORD49A, KRT8P37, BRINP2, RNASE11, RNU6-628P, GRM5P1, GGCTP1, CHIT1, H3P7, LINC01537, ZXDC, AGER, AC023034.1, CLEC18C, HYAL4, CYP2C23P, ENSG00000248092, APOL1, FO704657.1,
MIR3138, RN7SKP293, AL663074.1, MIR371A, S100A7P1, AC091820.2, IGHV6-1, RPL39P28, OR13C3, ENSG00000123870, BNC2, PLCB2, TRBV5-1, MMUT, AP001107.3, RPL31P27, AL021707.8, ENSG00000229390, SCARNA4, ACACA, TTLL11, ZNF710, ENSG00000231881, ENSG00000250247, AC004466.3,
AC016396.1, ENSG00000236606, ETS1-AS1, MICOS10, ENSG00000258896, ENSG00000267199, ATOSBP1, ENSG00000274569, AQP5, AC004241.3, ENSG00000281527, MIR5571, LRRFIP2, NDUFA13, RNU6ATAC14P, AATBC, LINC01494, MIR4733, AC138646.1, ENSG00000256311, CHUK, ADPGK, LGALS13, ENSG00000219986, TMEM214,
H1-5, ENSG00000274316, AC022146.2, AIG1P1, ENSG00000280431, AC000058.1, ITGAD, AC104170.2, ENSG00000283198, CLK1, CHAD, ENSG00000235813, TXN2, H3P3, TTC41P, CT62, DNHD1, LINC02590, TUBGCP5, ENSG00000271855, ENSG00000230695, SOCS5P5, ZNF724, OR9I3P, ANKRA2,
ENSG00000242242, GIPC2, RPL26P22, RNU6-471P, ENSG00000227776, FNDC3A, FZD4-DT, ILK, ADAMTSL1, CMKLR1, ENSG00000278382, ALG10, VTCN1, CECR3, RN7SL208P, AL020996.1, EEF1A2, SNHG4, RNF10, ENSG00000268729, RPL7AP60, RAB33B-AS1, LINC02289, ARHGAP15, AL035420.1,
ENSG00000233482, RBBP5, FOCAD, ENSG00000283123, ENSG00000267180, MIR3935, MTCO3P31, IGLV9-49, ACOT13, CD27-AS1, LINC03110, KRTAP1-5, ENSG00000271253, RNA5SP143, LINC01854, RFWD3, IKBKE, TIMP3, ABHD2, TEX2, DDR2, ENSG00000234268, RPS5P4, ENSG00000258677, MYH9,
ENSG00000270689, HPN, EBPL, SCGB2A1, RPL10, RNU1-124P, RPL19P14, CX3CL1, SNORD62B, OR51R1P, AC116447.1, CTXND1, RNF43, AC002456.1, PCDHA13, AL135934.1, AL031587.2, KIRREL3-AS3, ZNF891, ENSG00000259322, TAGLN3, MRPS21P5, ENSG00000278404, ENSG00000238755, CPA3,
ENSG00000275688, LOC124902824, ZKSCAN7P1, MIR5583-1, RPS19P1, ENSG00000228782, ENSG00000218048, ENSG00000278484, MIR1260B, OLAH, ZNF726, HNF1A-AS1, POLA2, RNU6-800P, MIR6761, ENSG00000206168, PRNT, RNU7-187P, ENSG00000230003, LOC124900469, ENSG00000229858, AJ011931.1, UBXN10, EEF1A1P3, ZNF680,
ACBD4, SLC44A2, AC087664.1, MTATP6P19, AL133481.1, ENSG00000265698, MIR670HG, ENSG00000214125, AC007100.1, MBP, MMP16, RNU7-6P, MIR26B, AC112503.2, RBM15, TFB2M, LRRC37A14P, RNU7-61P, RNY4, AL122034.1, AC004253.2, AC097639.1, ENSG00000281162, DUXB, LCE1C,
RNY3P7, RFX1, LINC01844, H2BC16P, LINC03209, AL161729.1, ABHD8, LINC01280, ENSG00000281635, MIRLET7G, MIR6876, DMD, ENSG00000181819, RPS6KA2-IT1, RPL23AP29, NEK5, AC090772.1, ENSG00000273908, ALDH1A1, ENSG00000229744, ENSG00000251250, LINC02963, AP005262.2, AL080251.1, ZSWIM2,
ENSG00000250562, BOLA3, PPBP, COL18A1-AS2, ENSG00000249745, AC011120.1, ENSG00000260565, ENSG00000256742, SIRAL2, SNORD14E, RNU6-1059P, ENSG00000215380, AP001453.1, ENSG00000280182, AIFM1, ENSG00000254103, ENSG00000279428, ENSG00000180663, AC023825.2, AC010761.4, MT-TP, ENSG00000226273, PARP8, BNC1, LOC105372738,
LINC02099, ENSG00000250984, MACROD1, AC010503.2, TXNRD3NB, LOC100129844, VPS33A, ENSG00000274293, FTSJ3, DNMT3A, ENSG00000263627, NMRK2, CD300E, THRAP3P1, ENSG00000250272, TNFRSF17, TAPBP, DDX10P1, GIGYF2, SCO2, MIR4754, TP53TG3GP, ENSG00000228446, AC006157.1, RPL17P15,
SEPTIN7P1, AL662844.3, ENSG00000232044, RAC1, PITX1-AS1, NEAT1, CSPG5, AC051619.6, RHOT1P1, KRT8P12, ENSG00000213310, B3GNTL1P2, AC091544.5, ENSG00000229409, FGFR1, SLAMF6, CPN1, SRSF1, ENSG00000258284, ENSG00000260282, TMEM117, ADIPOR2, ENSG00000251107, ENSG00000275294, ENSG00000220758,
TTC7B-AS1, LOC100422493, MIR3611, RNU6-354P, DPRX, MIR4460, FRAT1, MTHFD1, KARS1P2, RPS25P10, GHET1, PSAP, IGKJ1, C12orf74, MTCO3P43, AC011472.3, ENSG00000259269, LINC02615, AL355075.3, SCML4, LINC02747, CENPX, LYPD6, CTRC, GPHB5,
ENSG00000259722, WDR5, DCK, ENSG00000279901, HBM, LOC100419366, DCST2, SSX9P, FAM181A-AS1, LINC01584, MIR6885, LINC01239, ENSG00000260944, SNORD116-9, CEACAM18, ENSG00000274777, CLN8-AS1, CA8, LINC01587, LOC101929609, PRELID1, ENSG00000271482, AL109914.1, TAFA5-AS1, LINC00957,
BTF3P6, ECH1, ENSG00000229947, RNASE3, FLRT2-AS1, ENSG00000233664, CHIAP2, ENSG00000236312, ENSG00000254310, UBE2Q2P1, R3HDML-AS1, ATXN8OS, ENSG00000159239, ENSG00000256343, ZNF281, ENSG00000265118, AC009061.1, ENSG00000263749, ENSG00000257820, RELB, EVC2, ENSG00000231534, ENSG00000251148, MIR4422, MTND4LP9,
KRT18P7, MIR4676, AL445190.1, ANKRD34C-AS1, IGHV3-30-2, AC012313.9, AC020551.1, YME1L1, BRWD1, AC009623.2, AL137798.1, ENSG00000271159, CLSPN, SNX18, LOC101928994, ENSG00000254099, ENSG00000253771, FAM219A, RAB11FIP5, CDC37L1-DT, PLIN5, PTOV1, RNA5SP255, LOC101929488, P3H4,
LNC-LBCS, EFCAB14-AS1, AC002310.4, PCDHB5, ENSG00000260497, ENSG00000261590, ENSG00000233830, CDA, DENND2A, CDC40, ENSG00000228248, SDCBP2, ENSG00000255299, TMEM230, ZNF22, TMEM186, MICA-AS1, LINC02082, LIAS, PLK3, ENSG00000253379, AC092069.1, ENSG00000279082, RN7SL685P, ENSG00000235534,
AC023983.2, ARL17A, ENSG00000212743, EFCAB12, ZDHHC7, LRRC32-AS1, GARIN3, RPL15, TAOK1, STT3B, SNHG31, LINC02215, ENSG00000267767, ENSG00000273628, PPP4R3A, ENSG00000249689, H1-8, DDN, ARHGAP6, ENSG00000227540, RPL31P37, AC010530.1, LINC02845, SYPL1, LINC01572,
MIR302D, ZNF189, SYNJ2, GHR, CHRM3, HMGB4, MORN4, ENSG00000258445, ENSG00000275625, RN7SL251P, ENSG00000261047, ENSG00000250516, MCTP1, AC022596.2, KRTAP17-1, AL591623.1, OR5H5P, MARK2P18, SHC3, HSF1, ENSG00000270257, AC008080.3, AL138831.2, ENSG00000224943, LINC02387,
CLEC10A, RPL35AP18, YBX1, PIAS3, SEC14L4, AL022323.4, AKAP5, ENSG00000237126, LINC02483, AC022973.4, MIR548AX, ENSG00000241539, ENSG00000201533, CYP2S1, ZFAND4, ERLNC1, CD19, MIR96, SEMA3F, KIF6, HIF3A, CRISP2, ENSG00000198923, ZBTB35, MIR4422HG,
SPAG5, REN, LINC00210, ADAMTS9-AS2, ENSG00000240338, ENSG00000220240, PRDX1, MRPL36, FGF14, STXBP5L, CYGB, KRABD4, ENSG00000267120, RNU6-775P, WDPCP, TRAV27, AC084346.1, MIR1205, HPS4, KRT18P32, ENSG00000229498, ENSG00000280238, RPL27P11, RNA5SP222, CACNG3,
LOC124900824, ENSG00000229046, ENSG00000235051, IGHD6-25, ANKH, AL162511.1, AC018553.1, ADAM30, RPS3AP36, LOC124904542, AC005753.1, LINC02401, ENSG00000234658, ENSG00000232407, SLC3A1, NECAP2, AC004870.4, ENSG00000231802, MIR4488, ENSG00000185041, LINC03036, MIR138-1, FKBPL, ENSG00000226386, C1QBP,
ENSG00000241456, GNLY, ALG8, SAMD8, ENSG00000237775, SESN1, AC007566.1, ENSG00000227110, GAS1, CCDC106, DIO3OS, TMEM115, FOXJ2, RNU6-314P, ENSG00000237493, DLGAP1-AS3, BBX, MIR202HG, RPSAP62, LBH, CISD1, ABCA6, ZNF175, AL133215.1, AL132655.3,
LINC02002, TMEM170B, RNA5SP387, WDR31, WNT9B, ENSG00000226200, POLR2E, RPL26, Metazoa_SRP, AC025176.1, USP30, TPRG1L, CACNB2, ENSG00000237042, MEST, CD40, NOP56P2, RPS29P33, ATM, ENSG00000228829, CCDC61, RNVU1-21, EFCAB14, LINC02210-CRHR1, RPS10P5,
AC113137.1, ENSG00000228348, NOM1, AC007786.2, MIR1245A, SERTAD2, SUMO2P19, AC090206.1, KDM4B, MCPH1, ACVR1C, LOC102724877, VPS52, ENSG00000251521, CCT5, RNU6-222P, NFATC1, PPIA, ENSG00000271680, CADM4, ENSG00000259498, MIR6771, AP000302.1, JAG2, SH2B3,
ENSG00000266288, TMPRSS9, CCND3, AHRR, EIF2D, MYT1L, PCYT2, UGT3A1, AL512770.1, RPL26P4, ENSG00000248334, ACADVL, ENSG00000226900, SUGT1, LOC100421142, KCTD16, RNU6-879P, GSTA9P, RNU6-1092P, ENSG00000249337, JADE1, ZNF543, TMPO-AS1, TSPAN32, NT5DC2,
ENSG00000241439, ENSG00000249844, UBA7, AC027807.2, TNFRSF19, SYT9-AS1, MDS2, ENSG00000243995, MIR5190, ENSG00000279752, TMEM38A, RGS18, LINC02418, ENSG00000230142, LOC105372266, LINC01233, MND1, ENSG00000224839, LOC100420583, STAG1-DT, AKT3-IT1, ENSG00000259983, AC004477.2, METTL8, AC009970.1,
ENSG00000279372, ENSG00000248528, AC091564.6, ENSG00000250716, AC080013.3, AP000997.2, MIR4492, ENSG00000259755, MIR5197, HOXA10, ENSG00000228918, MIR3689F, SNORD32A, ENSG00000228404, GREM1, LOC100128548, LRPPRC, KRTAP4-11, MTATP6P26, MIR3137, AL158151.2, ENSG00000226981, ROCK1, ENSG00000228124, RPS6P10,
OR10T1P, MAPRE1, ENSG00000280163, CYCSP5, ENSG00000240666, TMEM37, ENSG00000241975, TENM4, ENSG00000235763, LINC03111, HTR3D, AC118653.1, AC063947.1, MT-CO3, IGHG2, ADAMTS7, ELOF1, ETFB, LINC00304, SNORD116-8, LOC100420298, ENSG00000242925, ENSG00000255469, LINC02473, AL450306.1,
AC002128.1, NRDC, PAN2, RPL17P19, RASA1, RNU6-675P, MIR570, ME2, TMC2, LINC01264, AC110769.1, MASCRNA, AC016773.1, CBR1, TMC5, MIR3116-2, ANKUB1, ENSG00000280232, STAU2, SHROOM2, ENSG00000237603, RPS2P30, LAMP5, NUMBL, ENSG00000279679,
ZNHIT2, ENSG00000241464, ENSG00000232242, ENSG00000248161, ENSG00000234345, ENSG00000258952, SGCE, ADGRA3P1, PANDAR, AGK-DT, ENSG00000248521, SCD5, VEZF1, LARP1BP2, AC011509.2, AC010735.2, ZNF76, KDM3A, ENSG00000283352, PDE2A, LOC100420066, ENSG00000212717, MRPL50, ENSG00000229401, CD2BP2,
RNA5SP150, ENSG00000258541, AC011516.1, CDKN1B, ENSG00000271298, SLIT3, SHMT1, SRRT, AL512652.1, ENSG00000267314, SULT1A1, LOC402192, RNA5SP379, CALHM2, ZNF81, SNORD127, LINC01152, TAS2R3, ZNF568, HGH1, LINC02042, OMA1, BMS1P4, AC092803.1, ANLN,
MBTPS1, LINC01992, LINC00374, ISLR2, RAMP2, AAMP, NASP, AGAP1-IT1, DEGS2, AC020743.1, AC008443.3, SLC6A15, CTNNB1, DLEU1-AS1, STPG4, LINC00896, ZNF43, MIR6072, MIR3150A, AL390816.1, FLOT2, OSTN, ENSG00000259317, STEAP3, AC087565.1,
LOC101928855, THOC7, LINC02142, CALR, SCAMP1, TRAV8-2, ENSG00000255040, FMNL1-AS1, BUB3, CNIH3, RNU6-188P, LOC124904582, TMEM67, ENSG00000251591, PDCD10, ENSG00000270839, MTREX, SLC22A11, RN7SL636P, TLX1, KARS1P1, H2AZ2, OR56B3P, PANX2, ENSG00000241114,
RPL19P11, SUPT16H, LOC112268198, POLG2, BRINP1, FAUP3, PTPN13, CHTF8, LOC124900532, ENSG00000234706, SHLD2P3, SYCE2, SAXO5, PAEP, ENSG00000258658, MTUS2, LINC01102, ENSG00000254935, HOXB4, MIR1470, LOC102723834, ENSG00000230501, DPPA3P6, GPR139, TF,
LOC104613533, ENSG00000223838, KNCN, AZGP1, ZCWPW1, ENSG00000277859, ENSG00000242737, MYCL, NSUN5P1, RNA5SP187, AC020905.1, SPIN4, ENSG00000279035, SLC9A3P2, LINC00581, ENSG00000279161, ENSG00000228674, ENSG00000267640, ZNF710-AS1, CMTM4, ARL2BPP10, ENSG00000213080, AC006033.2, ENSG00000225760, RN7SKP207,
HCRTR1, CYLD-AS1, ENSG00000232855, RTCA, TAS1R2, TIMM29, AC005306.1, ENSG00000270248, PLEKHA6, AC090617.3, LYPLA1, TRBV6-8, ENSG00000226352, MRPS12, LINC02145, RNF14, RPL30P5, LINC00385, AC105177.1, PRR5-ARHGAP8, LOC105371022, AC138965.2, AC008906.1, AL442125.2, TBX1,
RPS6P24, NCKAP1, TIMP4, LOC400627, ENSG00000227482, EOLA1-DT, SNORD13P3, AC110800.1, CLLU1-AS1, TRBV5-5, ENSG00000279592, TARID, ENSG00000278333, MIR4729, MARVELD2, ENSG00000254091, AC012313.7, ENSG00000254722, C1QTNF5, URAD, KLRK1-AS1, LOC124906382, PYDC1, RNU6-66P, COPS3
